GO term: actomyosin
Species: Rattus norvegicus
Database: Gene Ontology annotations
Description: Any complex of actin, myosin, and accessory proteins.
Identifier: GO:0042641
Synonyms: actomyosin complex; actomyosin structure
Parent terms: is a cellular anatomical structure; part of actin cytoskeleton
Child terms with annotated genes: stress fiber (98); actomyosin, myosin complex part (1)
Aspect: cellular component
Evidence codes: IBA biological aspect of ancestor; IDA direct assay; IEA electronic annotation; ISO sequence orthology; ISS sequence or structural similarity

Genes annotated directly (8):
- Pdcd6ip (programmed cell death 6 interacting protein): located in, ISS; IEA; ISO
- Lurap1 (leucine rich adaptor protein 1): located in, IDA PMID:18854160
- Myh14 (myosin heavy chain 14): located in, IEA; ISO
- Cdc42bpb (CDC42 binding protein kinase beta): is active in, IBA | located in, IDA PMID:18854160; IEA; ISO
- Stx1a (syntaxin 1A): located in, IDA PMID:16030255
- Myo5a (myosin VA): located in, IEA; ISO
- Cdc42bpa (CDC42 binding protein kinase alpha): is active in, IBA | located in, IDA PMID:18854160; ISO
- Kat2b (lysine acetyltransferase 2B): located in, IEA; ISO

Genes annotated directly: located in, ISO (4):
- Myo18a (myosin XVIIIa)
- Myh10 (myosin heavy chain 10)
- Hdac4 (histone deacetylase 4)
- Myh9 (myosin, heavy chain 9)

Further genes annotated to more specific terms (95):
Coro1b, Acta2, Tpm3, Ilk, Ablim1, Pdlim5, Vcl, Nox4, Myl9, Actb, Micall2, Pstpip1, Bloc1s6, Xirp1, Fhod1, Myl12b, Asb2, Dstl1, Tmsb15b2, Trip6, Zyx, Synpo, Tpm1, Acta1, Pdlim1,
Septin11, Ror1, Tlnrd1, Palld, Flnb, Septin5, Fscn1, Evl, Pgm5, Fhl3, Ptk2, Enah, Cnn2, Ppp1r12a, Tek, Septin9, Nebl, Myh6, Myh7, Synpo2, Pdlim2, Dctn4, Mlph, Limch1, Sipa1l3,
Tpm4, Luzp1, Actn1, Prickle4, Dixdc1, Gas2l1, Septin7, Lima1, Dlc1, Ppp1r12c, Gas2l2, Cyba, Actn2, Pxn, Fermt2, Cttn, Xirp2, Rai14, Vangl2, Shroom4, Sh2b2, Lcp1, Fam107a, Daam1, Sorbs1,
Fblim1, Dst, Pdlim4, Afap1, Mylk, Ppp1r12b, Mprip, Hnrnpl, Myh11, Actn3, Lpp, Amot, Ablim3, Prkcz, Mst1r, Pdlim3, Filip1, Actn4, Cald1, Pdlim7
